# Mirabegron

Organism: Homo sapiens
Source: DSigDB
Evidence: text mining of abstracts

Genes named with it (1):
- CYP2C8 (cytochrome P450 family 2 subfamily C member 8): PMID 22411211, 24646053, 20878594, 23728524, 23625188, 22509825
